Organism: Homo sapiens
Source: Enrichr library Virus-Host PPI P-HIPSTer 2020
Set type: human proteins that interact, or are predicted to interact, with a virus or viral protein
Resource: http://phipster.org/

Genes (30):
- ATM (ATM serine/threonine kinase)
- BRCA1 (BRCA1 DNA repair associated)
- ELAVL1 (ELAV like RNA binding protein 1)
- FN1 (fibronectin 1)
- GRB2 (growth factor receptor bound protein 2)
- NPM1 (nucleophosmin 1)
- RAD23B (RAD23 nucleotide excision repair protein B)
- RB1 (RB transcriptional corepressor 1)
- RBL1 (RB transcriptional corepressor like 1)
- RBL2 (RB transcriptional corepressor like 2)
- SFN (stratifin)
- SQSTM1 (sequestosome 1)
- SRC (SRC proto-oncogene, non-receptor tyrosine kinase)
- STAT1 (signal transducer and activator of transcription 1)
- STAT3 (signal transducer and activator of transcription 3)
- SUMO1 (small ubiquitin like modifier 1)
- TERF1 (telomeric repeat binding factor 1)
- TERF2 (telomeric repeat binding factor 2)
- TK1 (thymidine kinase 1)
- TP53 (tumor protein p53)
- TRIM28 (tripartite motif containing 28)
- UBC (ubiquitin C)
- VCAM1 (vascular cell adhesion molecule 1)
- VCP (valosin containing protein)
- YWHAB (tyrosine 3-monooxygenase/tryptophan 5-monooxygenase activation protein beta)
- YWHAE (tyrosine 3-monooxygenase/tryptophan 5-monooxygenase activation protein epsilon)
- YWHAG (tyrosine 3-monooxygenase/tryptophan 5-monooxygenase activation protein gamma)
- YWHAH (tyrosine 3-monooxygenase/tryptophan 5-monooxygenase activation protein eta)
- YWHAQ (tyrosine 3-monooxygenase/tryptophan 5-monooxygenase activation protein theta)
- YWHAZ (tyrosine 3-monooxygenase/tryptophan 5-monooxygenase activation protein zeta)

Gene list: Human papillomavirus 123 replication protein E1 (gene: E1)
